Organism: Homo sapiens
Source: Enrichr library Virus-Host PPI P-HIPSTer 2020
Set type: human proteins that interact, or are predicted to interact, with a virus or viral protein
Resource: http://phipster.org/

Genes (39):
STAT1 YWHAH CSMD3 GRB2 APP CD46 FN1 SELP SEZ6L2 SELE YWHAG SRC EP300 CD8A ICAM5 CD55 CSNK2A1 C4BPA SFN C2 BAG3 CFHR4 ICAM1 SVEP1 YWHAE
CSMD2 ICAM4 CSMD1 CFB YWHAZ STAT3 YWHAQ CFH BRCA1 YWHAB VCAM1 NPM1 CFHR5 ICAM2

Set: Coxsackievirus A1 VP2
